Organism: Mus musculus
Source: Rat Genome Database disease ontology annotations
Evidence codes: IMP mutant phenotype; ISO sequence orthology

Genes annotated directly (5):
- Entpd1 (ectonucleoside triphosphate diphosphohydrolase 1): ISO PMID:16672190
- Fgfr1 (fibroblast growth factor receptor 1): ISO PMID:11168551
- Gfap (glial fibrillary acidic protein): IMP PMID:10225952
- Pdgfb (platelet derived growth factor subunit B): ISO PMID:7526956
- Vim (vimentin): IMP PMID:10225952

Disease: Penetrating Head Injuries
Head injuries which feature compromise of the skull and dura mater. These may result from gunshot wounds (WOUNDS, GUNSHOT), stab wounds (WOUNDS, STAB), and other forms of trauma.
Identifier: DOID:9001036
Synonyms: Penetrating Brain Injuries; Penetrating Brain Injury; Penetrating Cranial Trauma; Penetrating Craniocerebral Trauma; Penetrating Head Injury; Penetrating Head Trauma
Parent terms: is a Penetrating Wounds; is a Craniocerebral Trauma
